Organism: Gallus gallus
Source: Gene Ontology annotations
Aspect: biological process
Evidence codes: IEA electronic annotation

Genes annotated directly: involved in, IEA (4):
- A0A8V0Y5H4
- XPO7 (exportin 7)
- XPO4 (exportin 4)
- HCLS1 (hematopoietic cell-specific Lyn substrate 1)

Further genes annotated to more specific terms (126):
- EIF4ENIF1
- NMD3 (NMD3 ribosome export adaptor)
- XPOT (exportin for tRNA)
- NUP98 (nucleoporin 98)
- NUP205 (nucleoporin 205)
- ATF2 (activating transcription factor 2)
- XPO1 (exportin 1)
- RANBP3L (RAN binding protein 3 like)
- ENY2 (ENY2, transcription and export complex 2 subunit)
- SFN (stratifin)
- SURF6 (surfeit 6)
- FAM53B (family with sequence similarity 53 member B)
- IPO11 (importin 11)
- A0A8V0ZNS2
- ALYREF (Aly/REF export factor)
- NUP58 (nucleoporin 58)
- A0A8V1A9M9
- IPO4 (importin 4)
- KPNA7 (karyopherin subunit alpha 7)
- SQSTM1 (sequestosome 1)
- LSG1
- RBM33 (RNA binding motif protein 33)
- HIKESHI
- NUP107 (nucleoporin 107)
- NOTCH1 (notch 1)
- KPNA2 (karyopherin subunit alpha 2)
- TNPO1 (transportin 1)
- RAE1 (ribonucleic acid export 1)
- CDKN1B (cyclin dependent kinase inhibitor 1B)
- ATXN1 (ataxin 1)
- NUP214 (nucleoporin 214)
- MCM3AP (minichromosome maintenance complex component 3 associated protein)
- STRADB (STE20-related kinase adaptor beta)
- ZC3H11A (zinc finger CCCH-type containing 11A)
- NEMF
- STK4 (serine/threonine kinase 4)
- NUTF2
- FMR1 (Fragile X messenger ribonucleoprotein 1)
- NUP85 (nucleoporin 85)
- NDC1 (NDC1 transmembrane nucleoporin)
- LTV1 (LTV1 ribosome biogenesis factor)
- IPO9 (importin 9)
- THOC5 (THO complex 5)
- PHB2 (prohibitin 2)
- IPO5 (importin 5)
- NXT2
- IPO13 (importin 13)
- E2F3 (E2F transcription factor 3)
- PTTG1IP2 (PTTG1IP family member 2)
- KPNA5 (karyopherin subunit alpha 5)
- KPNA3 (karyopherin subunit alpha 3)
- NLRP1L (transmembrane protein 40)
- RANBP1 (RAN binding protein 1)
- THOC2 (THO complex 2)
- STAT3 (signal transducer and activator of transcription 3)
- POM121C (POM121 transmembrane nucleoporin C)
- PKD1 (polycystin 1, transient receptor potential channel interacting)
- UBE2I (ubiquitin conjugating enzyme E2 I)
- SRSF3 (serine and arginine rich splicing factor 3)
- WBSCR22 (Williams-Beuren syndrome chromosome region 22)
- PTTG1IP (PTTG1 interacting protein)
- PDLIM7 (PDZ and LIM domain 7)
- NUP50 (nucleoporin 50)
- LOC101748577 (uncharacterized LOC101748577)
- GLE1 (GLE1 RNA export mediator)
- PCASP1 (paracaspase 1)
- XPO6 (exportin 6)
- RBM15B (RNA binding motif protein 15B)
- RANGAP1 (Ran GTPase activating protein 1)
- SARNP (SAP domain containing ribonucleoprotein)
- LOC776067 (E3 SUMO-protein ligase RanBP2-like)
- KPNA1 (karyopherin subunit alpha 1)
- NUP93 (nucleoporin 93)
- APPL2 (adaptor protein, phosphotyrosine interacting with PH domain and leucine zipper 2)
- RANBP3 (RAN binding protein 3)
- SNUPN (snurportin 1)
- FYTTD1 (forty-two-three domain containing 1)
- NUP133 (nucleoporin 133)
- CHP1 (calcineurin like EF-hand protein 1)
- FYTTD1L (forty-two-three domain containing 1)
- AKIRIN2 (akirin 2)
- NUP153 (nucleoporin 153)
- NUP35 (nucleoporin 35)
- NXF1
- TPR
- NUP88 (nucleoporin 88)
- GPN1 (GPN-loop GTPase 1)
- KPNA4 (karyopherin subunit alpha 4)
- DDX19 (DEAD-box helicase 19)
- NUP188 (nucleoporin 188)
- YTHDC1 (YTH domain containing 1)
- TERT (telomerase reverse transcriptase)
- A0A8V0X293
- HEATR3 (HEAT repeat containing 3)
- THOC7 (THO complex 7)
- PCID2 (PCI domain containing 2)
- PHAX (phosphorylated adaptor for RNA export)
- LOC121112994 (spliceosome RNA helicase DDX39B)
- IPO7 (importin 7)
- IWS1 (IWS1, SUPT6H interacting protein)
- THOC3 (THO complex 3)
- IPO8 (importin 8)
- KPNA6 (karyopherin subunit alpha 6)
- KPNB1 (karyopherin subunit beta 1)
- NUP160 (nucleoporin 160)
- SDAD1 (SDA1 domain containing 1)
- SSB (Sjogren syndrome antigen B)
- PRICKLE1 (prickle planar cell polarity protein 1)
- DDX25 (DEAD-box helicase 25)
- RAN (RAN, member RAS oncogene family)
- FAM53A (family with sequence similarity 53 member A)
- XPO5 (exportin 5)
- CALR (calreticulin)
- LOC422214
- NUP42 (nucleoporin 42)
- NUP62CL (nucleoporin 62 C-terminal like)
- NCBP1
- NCBP3
- NPM1 (nucleophosmin)
- SPRN
- TNPO3 (transportin 3)
- STRADA (STE20-related kinase adaptor alpha)
- EIF6 (eukaryotic translation initiation factor 6)
- SHFM1 (split hand/foot malformation (ectrodactyly) type 1)
- A0A8V0X304
- NUP155 (nucleoporin 155)

GO term: nuclear transport
The directed movement of substances into, out of, or within the nucleus.
Identifier: GO:0051169
Synonyms: nucleus transport
Parent terms: is a intracellular transport
Child terms with annotated genes: nucleocytoplasmic transport (129)
